Gene list: Downstream TCR signaling
Species: Homo sapiens
Database: Harmonizome dataset Reactome Pathways 2014
Link: http://www.reactome.org/PathwayBrowser/#/R-HSA-202424
Set type: pathway

Genes (44):
- PIK3R2 (phosphoinositide-3-kinase regulatory subunit 2)
- CARD11 (caspase recruitment domain family member 11)
- INPP5D (inositol polyphosphate-5-phosphatase D)
- TRBV12-3 (T cell receptor beta variable 12-3)
- HLA-DRA (major histocompatibility complex, class II, DR alpha)
- PTEN (phosphatase and tensin homolog)
- CD3D (CD3 delta subunit of T-cell receptor complex)
- HLA-DQA1 (major histocompatibility complex, class II, DQ alpha 1)
- TAB2 (TGF-beta activated kinase 1 (MAP3K7) binding protein 2)
- PDPK1 (3-phosphoinositide dependent protein kinase 1)
- IKBKB (inhibitor of nuclear factor kappa B kinase subunit beta)
- PIK3CA (phosphatidylinositol-4,5-bisphosphate 3-kinase catalytic subunit alpha)
- CD3E (CD3 epsilon subunit of T-cell receptor complex)
- TRBC1 (T cell receptor beta constant 1)
- PRKCQ (protein kinase C theta)
- TRAT1 (T cell receptor associated transmembrane adaptor 1)
- RIPK2 (receptor interacting serine/threonine kinase 2)
- UBE2N (ubiquitin conjugating enzyme E2 N)
- HLA-DPB1 (major histocompatibility complex, class II, DP beta 1)
- MALT1 (MALT1 paracaspase)
- RELA (RELA proto-oncogene, NF-kB subunit)
- TRAF6 (TNF receptor associated factor 6)
- HLA-DPA1 (major histocompatibility complex, class II, DP alpha 1)
- HLA-DQA2 (major histocompatibility complex, class II, DQ alpha 2)
- HLA-DRB5 (major histocompatibility complex, class II, DR beta 5)
- HLA-DRB3 (major histocompatibility complex, class II, DR beta 3)
- BCL10 (BCL10 immune signaling adaptor)
- MAP3K7 (mitogen-activated protein kinase kinase kinase 7)
- CD3G (CD3 gamma subunit of T-cell receptor complex)
- PIK3CB (phosphatidylinositol-4,5-bisphosphate 3-kinase catalytic subunit beta)
- CHUK (component of inhibitor of nuclear factor kappa B kinase complex)
- HLA-DQB2 (major histocompatibility complex, class II, DQ beta 2)
- NFKBIA (NFKB inhibitor alpha)
- NFKB1 (nuclear factor kappa B subunit 1)
- CD4 (CD4 molecule)
- HLA-DRB4 (major histocompatibility complex, class II, DR beta 4)
- IKBKG (inhibitor of nuclear factor kappa B kinase regulatory subunit gamma)
- HLA-DQB1 (major histocompatibility complex, class II, DQ beta 1)
- HLA-DRB1 (major histocompatibility complex, class II, DR beta 1)
- LCK (LCK proto-oncogene, Src family tyrosine kinase)
- UBE2V1 (ubiquitin conjugating enzyme E2 V1)
- PIK3R1 (phosphoinositide-3-kinase regulatory subunit 1)
- CD247 (CD247 molecule)
- TRAC (T cell receptor alpha constant)
